# pulmonary fibrosis

Organism: Danio rerio
Source: Alliance of Genome Resources disease annotations
Evidence codes: IEA electronic annotation

An interstitial lung disease that is characterized by destruction, scarring, and thickening of the interstitial lung tissues and progressive pulmonary function loss in a restrictive pattern, has symptom progressive shortness of breath, fatigue, and chronic cough, possibly has material basis in exposure to certain chemicals, autoimmune conditions, and radiation. It can be caused by inhaling hazardous chemicals, certain diseases, medication and genetics or unknown causes.

Associated genes (110):
- top2a (DNA topoisomerase II alpha): implicated via orthology, IEA based on TOP2A (Hsa)
- cxcl8b.3 (C-X-C motif chemokine ligand 8b, tandem duplicate 3): implicated via orthology, IEA based on CXCL8 (Hsa)
- ccl19b (C-C motif chemokine ligand 19b): marker via orthology, IEA based on CCL19 (Hsa)
- chia.4 (chitinase, acidic.4): implicated via orthology, IEA based on CHIT1 (Hsa)
- il1b (interleukin 1, beta): implicated via orthology, IEA based on Il1b (Rno)
- smad4a (SMAD family member 4a): implicated via orthology, IEA based on Smad4 (Rno)
- cdh1 (cadherin 1, type 1, E-cadherin (epithelial)): marker via orthology, IEA based on CDH1 (Hsa), Cdh1 (Rno)
- nkx2-5 (NK2 homeobox 5): marker via orthology, IEA based on Nkx2-5 (Rno)
- edn1 (endothelin 1): marker via orthology, IEA based on EDN1 (Hsa), Edn1 (Rno)
- b3gat1a (beta-1,3-glucuronyltransferase 1 (glucuronosyltransferase P) a): marker via orthology, IEA based on B3gat1 (Rno)
- plaub (plasminogen activator, urokinase b): implicated via orthology, IEA based on PLAU (Hsa), Plau (Rno)
- si:ch211-226m16.2 (si:ch211-226m16.2): marker via orthology, IEA based on CHI3L1 (Hsa)
- pdgfra (platelet-derived growth factor receptor, alpha polypeptide): marker via orthology, IEA based on Pdgfra (Rno)
- ngfb (nerve growth factor b (beta polypeptide)): marker via orthology, IEA based on NGF (Hsa)
- tnfa (tumor necrosis factor a (TNF superfamily, member 2)): implicated via orthology, IEA based on TNF (Hsa)
- nfe2l2a (nfe2 like bZIP transcription factor 2a): implicated via orthology, IEA based on Nfe2l2 (Rno)
- tlr9 (toll-like receptor 9): marker via orthology, IEA based on TLR9 (Hsa)
- chia.2 (chitinase, acidic.2): implicated via orthology, IEA based on CHIT1 (Hsa)
- si:cabz01093077.1 (si:cabz01093077.1): marker via orthology, IEA based on Ccr8 (Rno)
- il17a/f3 (interleukin 17a/f3): marker via orthology, IEA based on IL17A (Hsa), Il17a (Rno)
- icam3 (intercellular adhesion molecule 3): marker via orthology, IEA based on Icam1 (Rno)
- sftpbb (surfactant protein Bb): implicated via orthology, IEA based on SFTPB (Hsa)
- ptgs2b (prostaglandin-endoperoxide synthase 2b): implicated via orthology, IEA based on PTGS2 (Hsa) | marker via orthology, IEA based on Ptgs2 (Rno)
- anxa1d (annexin A1d): marker via orthology, IEA based on Anxa1 (Rno)
- dnm1l (dynamin 1L): marker via orthology, IEA based on DNM1L (Hsa), Dnm1l (Rno)
- il17a/f1 (interleukin 17a/f1): marker via orthology, IEA based on IL17A (Hsa), Il17a (Rno)
- agt (angiotensinogen): implicated via orthology, IEA based on Agt (Rno)
- hgfb (hepatocyte growth factor b): marker via orthology, IEA based on HGF (Hsa)
- ccr11.1 (chemokine (C-C motif) receptor 11.1): marker via orthology, IEA based on CCR5 (Hsa), Ccr4 (Rno)
- cdh31 (cadherin 31): marker via orthology, IEA based on Cdh1 (Rno)
- il17a/f2 (interleukin 17a/f2): marker via orthology, IEA based on Il17a (Rno)
- chia.1 (chitinase, acidic.1): implicated via orthology, IEA based on CHIT1 (Hsa)
- egfra (epidermal growth factor receptor a (erythroblastic leukemia viral (v-erb-b) oncogene homolog, avian)): marker via orthology, IEA based on Egfr (Rno)
- mbl2 (mannose binding lectin 2): implicated via orthology, IEA based on MBL2 (Hsa)
- cxcl8a (C-X-C motif chemokine ligand 8a): implicated via orthology, IEA based on CXCL8 (Hsa)
- ccl39.6 (chemokine (C-C motif) ligand 39, duplicate 6): marker via orthology, IEA based on CCL22 (Hsa)
- hsp90aa1.1 (heat shock protein 90 alpha family class A member 1, tandem duplicate 1): marker via orthology, IEA based on Hsp90aa1 (Rno)
- ccl19a.2 (C-C motif chemokine ligand 19a, tandem duplicate 2): marker via orthology, IEA based on CCL19 (Hsa)
- alox5a (arachidonate 5-lipoxygenase a): marker via orthology, IEA based on ALOX5 (Hsa)
- ccn2a (cellular communication network factor 2a): marker via orthology, IEA based on Ccn2 (Rno)
- gstp1.2 (glutathione S-transferase pi 1.2): marker via orthology, IEA based on GSTP1 (Hsa)
- egr1 (early growth response 1): marker via orthology, IEA based on EGR1 (Hsa)
- hspd1 (heat shock protein family D (Hsp60) member 1): marker via orthology, IEA based on Hspd1 (Rno)
- tgfb1b (transforming growth factor, beta 1b): implicated via orthology, IEA based on TGFB1 (Hsa)
- il13 (interleukin 13): marker via orthology, IEA based on IL13 (Hsa)
- ap3b1a (adaptor related protein complex 3 subunit beta 1a): implicated via orthology, IEA based on AP3B1 (Hsa)
- il1fma (interleukin-1 family member A): implicated via orthology, IEA based on IL1RN (Hsa) | marker via orthology, IEA based on IL1RN (Hsa)
- chrm3a (cholinergic receptor, muscarinic 3a): implicated via orthology, IEA based on CHRM3 (Hsa)
- ccl35.2 (chemokine (C-C motif) ligand 35, duplicate 2): marker via orthology, IEA based on Ccl2 (Rno)
- bdnf (brain derived neurotrophic factor): marker via orthology, IEA based on BDNF (Hsa)
- sftpba (surfactant protein Ba): implicated via orthology, IEA based on SFTPB (Hsa)
- ccl19a.1 (C-C motif chemokine ligand 19a, tandem duplicate 1): marker via orthology, IEA based on CCL19 (Hsa)
- anxa1b (annexin A1b): marker via orthology, IEA based on Anxa1 (Rno)
- alox5b.1 (arachidonate 5-lipoxygenase b, tandem duplicate 1): marker via orthology, IEA based on ALOX5 (Hsa)
- cdh28 (cadherin 28): marker via orthology, IEA based on Cdh1 (Rno)
- cysltr1 (cysteinyl leukotriene receptor 1): marker via orthology, IEA based on Cysltr1 (Rno)
- stat1a (signal transducer and activator of transcription 1a): implicated via orthology, IEA based on Stat1 (Rno)
- cd36 (CD36 molecule (CD36 blood group)): implicated via orthology, IEA based on Cd36 (Rno)
- hbl1 (hexose-binding lectin 1): implicated via orthology, IEA based on MBL2 (Hsa)
- hbl2 (hexose-binding lectin 2): implicated via orthology, IEA based on MBL2 (Hsa)
- jag1b (jagged canonical Notch ligand 1b): marker via orthology, IEA based on Jag1 (Rno)
- ccr2 (C-C motif chemokine receptor 2): marker via orthology, IEA based on CCR5 (Hsa)
- serpine1 (serpin peptidase inhibitor, clade E (nexin, plasminogen activator inhibitor type 1), member 1): marker via orthology, IEA based on Serpine1 (Rno) | implicated via orthology, IEA based on SERPINE1 (Hsa), Serpine1 (Rno)
- fam111a.1 (FAM111 trypsin like peptidase A, tandem duplicate 1): implicated via orthology, IEA based on FAM111B (Hsa)
- notch1b (notch receptor 1b): marker via orthology, IEA based on Notch1 (Rno)
- badb (BCL2 associated agonist of cell death b): marker via orthology, IEA based on Bad (Rno)
- si:dkey-30c15.12 (si:dkey-30c15.12): marker via orthology, IEA based on CDH1 (Hsa), Cdh1 (Rno)
- tgfbr2b (transforming growth factor beta receptor 2b): marker via orthology, IEA based on Tgfbr2 (Rno)
- alox5b.3 (arachidonate 5-lipoxygenase b, tandem duplicate 3): marker via orthology, IEA based on ALOX5 (Hsa)
- hbl4 (hexose-binding lectin 4): implicated via orthology, IEA based on MBL2 (Hsa)
- twist1b (twist family bHLH transcription factor 1b): marker via orthology, IEA based on TWIST1 (Hsa)
- plaua (plasminogen activator, urokinase a): implicated via orthology, IEA based on PLAU (Hsa), Plau (Rno)
- tgfb1a (transforming growth factor, beta 1a): implicated via orthology, IEA based on TGFB1 (Hsa), Tgfb1 (Rno) | marker via orthology, IEA based on Tgfb1 (Rno)
- chia.3 (chitinase, acidic.3): implicated via orthology, IEA based on CHIT1 (Hsa)
- fam111a.2 (FAM111 trypsin like peptidase A, tandem duplicate 2): implicated via orthology, IEA based on FAM111B (Hsa)
- tnfb (tumor necrosis factor b (TNF superfamily, member 2)): implicated via orthology, IEA based on TNF (Hsa)
- si:ch73-208g10.1 (si:ch73-208g10.1): marker via orthology, IEA based on Icam1 (Rno)
- col1a1a (collagen, type I, alpha 1a): marker via orthology, IEA based on Col1a1 (Rno)
- tgfbr2a (transforming growth factor beta receptor 2a): marker via orthology, IEA based on Tgfbr2 (Rno)
- ccl38.1 (chemokine (C-C motif) ligand 38, duplicate 1): marker via orthology, IEA based on Ccl2 (Rno)
- mfn2 (mitofusin 2): marker via orthology, IEA based on Mfn2 (Rno)
- igfbp5a (insulin like growth factor binding protein 5a): marker via orthology, IEA based on IGFBP5 (Hsa)
- tgfa (transforming growth factor, alpha): implicated via orthology, IEA based on TGFA (Hsa)
- mmp9 (matrix metallopeptidase 9): marker via orthology, IEA based on Mmp9 (Rno)
- chrm3b (cholinergic receptor, muscarinic 3b): implicated via orthology, IEA based on CHRM3 (Hsa)
- chia.5 (chitinase, acidic.5): implicated via orthology, IEA based on CHIT1 (Hsa)
- twist1a (twist family bHLH transcription factor 1a): marker via orthology, IEA based on TWIST1 (Hsa)
- smad4b (SMAD family member 4b): implicated via orthology, IEA based on Smad4 (Rno)
- cat (catalase): marker via orthology, IEA based on CAT (Hsa)
- vwf (von Willebrand factor): marker via orthology, IEA based on Vwf (Rno)
- alox5b.2 (arachidonate 5-lipoxygenase b, tandem duplicate 2): marker via orthology, IEA based on ALOX5 (Hsa)
- igfbp3 (insulin like growth factor binding protein 3): marker via orthology, IEA based on IGFBP3 (Hsa)
- ngfa (nerve growth factor a (beta polypeptide)): marker via orthology, IEA based on NGF (Hsa)
- cxcl8b.1 (C-X-C motif chemokine ligand 8b, tandem duplicate 1): implicated via orthology, IEA based on CXCL8 (Hsa)
- hsp90ab1 (heat shock protein 90 alpha family class B member 1): marker via orthology, IEA based on Hsp90ab1 (Rno)
- igfbp5b (insulin like growth factor binding protein 5b): marker via orthology, IEA based on IGFBP5 (Hsa)
- anxa1a (annexin A1a): marker via orthology, IEA based on Anxa1 (Rno)
- hgfa (hepatocyte growth factor a): marker via orthology, IEA based on HGF (Hsa)
- il15 (interleukin 15): marker via orthology, IEA based on IL15 (Hsa)
- gstp1.1 (glutathione S-transferase pi 1.1): marker via orthology, IEA based on GSTP1 (Hsa)
- hsp90aa1.2 (heat shock protein 90 alpha family class A member 1, tandem duplicate 2): marker via orthology, IEA based on Hsp90aa1 (Rno)
- ap3b1b (adaptor related protein complex 3 subunit beta 1b): implicated via orthology, IEA based on AP3B1 (Hsa)
- anxa1c (annexin A1c): marker via orthology, IEA based on Anxa1 (Rno)
- bada (BCL2 associated agonist of cell death a): marker via orthology, IEA based on Bad (Rno)
- tfpia (tissue factor pathway inhibitor a): implicated via orthology, IEA based on TFPI (Hsa)
- col1a1b (collagen, type I, alpha 1b): marker via orthology, IEA based on Col1a1 (Rno)
- ccl38.6 (chemokine (C-C motif) ligand 38, duplicate 6): marker via orthology, IEA based on CCL11 (Hsa), Ccl2 (Rno)
- col1a2 (collagen, type I, alpha 2): marker via orthology, IEA based on Col1a2 (Rno)
- ptgs2a (prostaglandin-endoperoxide synthase 2a): marker via orthology, IEA based on Ptgs2 (Rno) | implicated via orthology, IEA based on PTGS2 (Hsa)
- bdkrb1 (bradykinin receptor B1): implicated via orthology, IEA based on BDKRB1 (Hsa)

Further genes annotated to more specific terms (51):
- akt1 (AKT serine/threonine kinase 1)
- apoa1a (apolipoprotein A1a)
- apoa1b (apolipoprotein A1b)
- brd4 (bromodomain containing 4)
- cflara (CASP8 and FADD like apoptosis regulator a)
- crlf2 (cytokine receptor like factor 2)
- cxcl14 (C-X-C motif chemokine ligand 14)
- ddr1 (discoidin domain receptor tyrosine kinase 1)
- dre-mir-184-1 (microRNA 184)
- ehmt2 (euchromatic histone lysine methyltransferase 2)
- ep300a (EP300 lysine acetyltransferase a)
- ep300b (EP300 lysine acetyltransferase b)
- f3a (coagulation factor III, tissue factor a)
- f3b (coagulation factor III, tissue factor b)
- fgfr2 (fibroblast growth factor receptor 2)
- fosl2 (FOS like 2, AP-1 transcription factor subunit)
- hbaa1 (hemoglobin, alpha adult 1)
- hbaa2 (hemoglobin, alpha adult 2)
- hbae1.1 (hemoglobin, alpha embryonic 1.1)
- hbae4 (hemoglobin alpha embryonic-4)
- hbba1.2 (hemoglobin, beta adult 1.2)
- hbba2 (hemoglobin, beta adult 2)
- hsp70.1 (heat shock cognate 70-kd protein, tandem duplicate 1)
- hsp70.3 (heat shock cognate 70-kd protein, tandem duplicate 3)
- hsp70l (heat shock cognate 70-kd protein, like)
- hspa1b (heat shock protein family A (Hsp70) member 1B)
- il1rl1 (interleukin 1 receptor-like 1)
- mapta (microtubule-associated protein tau a)
- maptb (microtubule-associated protein tau b)
- mhc2d8.45b1 (major histocompatibility complex class II d8.45b1)
- mhc2dab (major histocompatibility complex class II DAB gene)
- mhc2dbb (major histocompatibility complex class II DBB gene)
- mhc2dcb (major histocompatibility complex class II DCB gene)
- mhc2dgb (major histocompatibility complex class II DGB gene)
- mmp30 (matrix metallopeptidase 30)
- nedd4l (NEDD4 like E3 ubiquitin protein ligase)
- ntrk2a (neurotrophic tyrosine kinase, receptor, type 2a)
- ntrk2b (neurotrophic tyrosine kinase, receptor, type 2b)
- parp1 (poly (ADP-ribose) polymerase 1)
- pot1 (protection of telomeres 1 homolog)
- roraa (RAR-related orphan receptor A, paralog a)
- rorab (RAR-related orphan receptor A, paralog b)
- serpine2 (serpin peptidase inhibitor, clade E (nexin, plasminogen activator inhibitor type 1), member 2)
- setd2 (SET domain containing 2, histone lysine methyltransferase)
- slc40a1 (solute carrier family 40 member 1)
- smad2 (SMAD family member 2)
- smad6a (SMAD family member 6a)
- smad6b (SMAD family member 6b)
- stat3 (signal transducer and activator of transcription 3 (acute-phase response factor))
- tert (telomerase reverse transcriptase)
- thbd (thrombomodulin)

Identifier: DOID:3770
Synonyms: fibrosing alveolitides; Fibrosing Alveolitis; fibrosis of lung; pulmonary fibroses
Parent terms: is a interstitial lung disease; is a Fibrosis
Child terms with annotated genes: idiopathic pulmonary fibrosis (64)
